Organism: Homo sapiens
Source: Harmonizome dataset GO Biological Process Annotations 2015
Set type: biological process

Genes (29):
AKR1A1, ALDOB, BAD, DHDH, FUT1, FUT2, FUT4, FUT5, FUT6, FUT7, FUT8, FUT9, GALE, GALK1, GALT, GLB1, KHK, LRP5, NUDT5, PFKFB2, PGM1, PGM2, PGM2L1, PGM5, POFUT3,
RBKS, RPE, TKTL1, XYLB

Gene list: monosaccharide catabolic process
The chemical reactions and pathways resulting in the breakdown of monosaccharides, polyhydric alcohols containing either an aldehyde or a keto group and between three to ten or more carbon atoms. (Gene Ontology, GO_0046365)
Link: http://amigo.geneontology.org/amigo/term/GO:0046365
